establishment of protein localization to membrane
Mus musculus, miEAA, miRPathDB GO Biological process mature

microRNAs (1):
- mmu-miR-1a-3p
